# SC-67041 (PRAME)

Organism: Homo sapiens
Source: Harmonizome dataset NURSA Protein Complexes
Set type: protein complex
Association: protein-protein complex associations by identification of protein in complex recovered using IP-MS
Measurement: protein complex by immuno-precipitation followed by mass spectrometry

Genes (144):
MVP, RPL8, PLOD3, DHX9, TUBA3E, PARP1, RPL35, EPRS1, NPM1, ZNF687, HNRNPA1, H2AC8, TUBA1B, RPS2, RPL23A, HNRNPU, RUVBL2, GTF2I, RPL11, C4B, FHAD1, TPR, NHP2, SNRNP200, KARS1,
RANBP2, CDC5L, ACTB, SPATS2, H2BC10, DDX5, NONO, TFAP4, RPL19, RPS13, HSPB1, ZMYND8, GTF3C2, TCOF1, RPS6, HSPD1, PRKDC, TUBB4B, ZNF582, SNX8, RFC1, KIF5C, TP53BP1, CSTA, EEF1D,
BCR, RACGAP1, FLNA, EXOSC10, H1-3, TOP2A, TRIM21, DCD, RIF1, RBM15, RFC2, S100A9, HSPA9, HRNR, RPS8, NOP56, TARDBP, DEK, ALYREF, DIDO1, SLTM, MDC1, MAGED2, ZNF318, SMARCA5,
SF3B2, TOP1, PUF60, TTN, SPTBN1, PLOD1, DSP, HSPA1B, HDAC1, COLGALT1, U2AF1, LMNA, HSPA8, NUCLEOLIN, CPSF6, P4HA1, USO1, DDX52, VIRMA, TRRAP, RPL21, POLR1G, GATAD2B, HNRNPAB, RPS3,
TOP2B, LAS1L, DMAP1, QKI, ROCK2, FIP1L1, ACTC1, HSP90AB1, DDB1, RPLP1, KIF23, SP1, RARS1, KIF2A, MATR3, DYNC1H1, CCDC88A, HOXC10, TUBB, HCFC1, NUP107, CLTC, MTREX, SMARCC2, RPL31,
MAD1L1, NCOR1, SRP14, GATAD2A, EXOSC8, CALML5, RFC4, HNRNPM, DDX17, DDX50, HSPA5, RPL13, MKI67, SYNCRIP, SEH1L, ARID2, NUMA1, ACTL6A, DDX21
